HAX1
Homo sapiens, Harmonizome dataset Pathway Commons Protein-Protein Interactions

HCLS1 associated protein X-1. The protein encoded by this gene is known to associate with hematopoietic cell-specific Lyn substrate 1, a substrate of Src family tyrosine kinases. It also interacts with the product of the polycystic kidney disease 2 gene, mutations in which are associated with autosomal-dominant polycystic kidney disease, and with the F-actin-binding protein, cortactin. It was earlier thought that this gene product is mainly localized in the mitochondria, however, recent studies indicate it to be localized in the cell body. Mutations in this gene result in autosomal recessive severe congenital neutropenia, also known as Kostmann disease. Two transcript variants encoding different isoforms have been found for this gene. [provided by RefSeq, Jul 2008] (NCBI Entrez Gene Database, 10456)

Link: http://www.ncbi.nlm.nih.gov/gene/10456
Set type: interacting protein
Association: protein-protein associations from low-throughput or high-throughput protein-protein interaction data
Measurement: association by data aggregation

Genes (1031):
A2M, ABCB1, ABCB11, ABCB4, ABCC4, ABI1, ABR, ACAP2, ACLY, ACOT8, ACSF2, ACSL1, ACSL3, ACSL4, ADCY8, ADRM1, AFG3L2, AGK, AGPS, AHCY, AIFM1, AKAP10, AKAP8L, ALDH3A2, ALG1,
AMFR, ANAPC7, ANKFY1, ANXA6, ANXA9, AP1G1, AP1S1, AP2A1, AP2A2, AP2B1, AP2M1, AP3B1, AP3D1, AP3M1, AP3S1, APMAP, APOA2, APPL2, ARAF, ARAP3, ARCN1, ARF6, ARFGEF1, ARFGEF2, ARFRP1,
ARHGAP1, ARHGAP17, ARHGAP18, ARHGAP8, ARHGEF1, ARHGEF10L, ARHGEF2, ARHGEF26, ARL15, ARL2, ARL5A, ARL6IP1, ARL8B, ASPH, ATAD3A, ATAD3B, ATG3, ATP1A1, ATP1B3, ATP2A2, ATP2B4, ATP5F1A, ATP5F1B, ATP5F1C, ATP5MF,
ATP5MK, ATP5PB, ATP5PO, ATP6V0C, ATP6V1A, ATP6V1B2, ATP6V1C2, ATP6V1D, ATP6V1E1, ATP6V1H, ATR, ATXN10, AUP1, AURKB, B3GNT1, BAG2, BAIAP2, BCAP31, BIN1, BLOC1S1, BLOC1S2, BLOC1S4, BNIP1, BSG, C10orf90,
CAB39, CAD, CALM1, CALR, CANX, CAPNS1, CAPRIN1, CAPZA1, CASK, CCDC85C, CCNC, CCT2, CCT3, CCT4, CCT5, CCT6A, CDC23, CDC42, CDC42BPB, CDC42BPG, CDC42EP1, CDC42SE2, CDH1, CDIPT, CDK1,
CDK11A, CDK19, CDK5, CEP250, CEPT1, CERS1, CFL1, CFTR, CHD4, CHEK1, CHMP6, CHP1, CIB1, CIP2A, CISD2, CKAP5, CLASP2, CLCA1, CLCC1, CLCN7, CLINT1, CLN5, CLN6, CLPB, CLPP,
CLPTM1, CLPX, CLTA, CLTC, CLTCL1, COG3, COG4, COG5, COMT, COPA, COPB1, COPB2, COPE, COPG2, COPZ1, COXFA4, CPLX1, CSE1L, CSNK1D, CSNK2A2, CSTF1, CTSA, CTTN, CUL3, CUL4A,
CUX1, CYB5R3, CYB5R4, CYP51A1, DARS1, DARS2, DCP1A, DCTN2, DDB1, DDOST, DDX17, DDX20, DDX39B, DDX3X, DDX3Y, DDX4, DDX5, DDX6, DGKD, DGKQ, DHCR7, DHRS7, DHRS7B, DHX9, DIAPH1,
DNAJA1, DNAJA2, DNAJA3, DNAJA4, DNAJB1, DNAJB11, DNAJB12, DNAJB5, DNAJB6, DNM1L, DOCK1, DOCK5, DOP1B, DPM1, DTNBP1, DUSP3, DYNC1H1, DYNC1I2, DYNC1LI1, DYNC1LI2, DYNLL1, DYNLRB1, DYRK4, E2F1, ECPAS,
ECSIT, EEF1A1, EEF1A1P5, EEF1A2, EGFR, EHD1, EHD4, EIF3B, EIF3D, EIF3F, EIF3H, EIF3I, ELMO3, ELOB, ELOC, EMD, EPB41L2, EPB41L5, EPHB2, EPHX1, EPRS1, ERBB3, ERBIN, ERGIC1, ERGIC2,
ERLIN2, ERP44, ESR1, ESYT1, ESYT2, EWSR1, EXO1, EXOC1, EXOC2, EXOC3, EXOC4, EXOC5, EXOC6, EXOC7, EXOC8, EXPH5, EZR, FAF2, FANCD2, FANCI, FAR1, FASN, FDFT1, FERMT1, FGD3,
FGD4, FIG4, FKBP4, FKBP8, FLII, FLNC, FNBP1L, FOXK1, FOXK2, FUS, GADD45GIP1, GALC, GANAB, GAPVD1, GATAD2A, GBA1, GBF1, GCDH, GCN1, GDI2, GDPD1, GLUD1, GM2A, GNA11, GNAQ,
GNPAT, GOLGA2, GOLGA7, GOLIM4, GOLPH3, GOLPH3L, GOLT1B, GOPC, GOSR1, GOSR2, GPAT4, GPRC5A, GRB7, GRN, GRPEL1, GRTP1, GSK3B, GTF2I, GTF3C1, GTF3C3, GTF3C5, GTF3C6, GTPBP1, H1-10, H1-3,
H2BC7, HACD3, HADHA, HAUS1, HAUS3, HBD, HCLS1, HEATR1, HECTD1, HGS, HIGD1A, HIP1, HIP1R, HIPK1, HLA-B, HLA-C, HM13, HNF4A, HNF4G, HNRNPA0, HNRNPA1, HNRNPA2B1, HNRNPAB, HNRNPCL1, HNRNPD,
HNRNPF, HNRNPH1, HNRNPH2, HNRNPK, HNRNPM, HNRNPR, HNRNPU, HNRNPUL1, HOOK1, HOOK2, HSD17B12, HSP90AA1, HSP90AB1, HSP90B1, HSPA1B, HSPA4, HSPA4L, HSPA5, HSPA7, HSPA8, HSPA9, HSPB1, HSPBP1, HSPD1, HSPH1,
HTRA2, HTT, HUWE1, HYOU1, IARS1, IFIH1, IL1A, ILF3, ILK, IMMT, IMPDH2, IPO7, IPO8, IQGAP2, IRF9, IRS4, IST1, ITPK1, JAK1, KDELR2, KHDRBS1, KIAA0513, KIF11, KIF5B, KLC1,
KLC2, KLC4, KLHDC2, KNTC1, KPNA2, KPNB1, L1RE1, LAGE3, LAMP1, LAMP2, LAMTOR3, LANCL1, LARS1, LDHB, LEMD3, LETM1, LIMA1, LIN7C, LMAN2, LMBR1, LPCAT1, LRBA, LRPPRC, LRRC59, LSG1,
LYN, LYPLAL1, LZTR1, MACC1, MAD2L1, MAGED1, MAGED2, MAIP1, MAN1B1, MAP1S, MAP2K2, MAP2K3, MAP2K4, MAP3K3, MAPK1, MAPK10, MAPK13, MAPK14, MAPK3, MAPK8, MAPKAPK2, MARS1, MAT2A, MATN4, MATR3,
MAX, MBD3, MCM2, MDN1, MED12, MED13, MED13L, MED14, MED15, MED16, MED17, MED20, MED23, MED24, MED25, MED26, MED27, MED29, MED4, MED8, MED9, MGME1, MICOS13, MLF1, MLF2,
MOB1B, MOGS, MON2, MOSPD2, MSN, MTA1, MTA2, MTDH, MTHFD2, MTOR, MTX1, MVB12A, MVP, MYC, MYH9, MYO6, MYOF, NAAA, NAGLU, NAP1L1, NAP1L4, NAPA, NAPG, NCAPG, NCLN,
NCSTN, NDUFA8, NDUFS2, NDUFS3, NEDD1, NEDD4L, NEK6, NEK9, NEU1, NF1, NF2, NIBAN2, NIPSNAP1, NIPSNAP2, NKIRAS2, NLRX1, NOMO1, NONO, NOP58, NRAS, NSDHL, NSF, NUCLEOLIN, NUDC, NUP205,
NUP210, NUP93, OCIAD2, OSBP, OSBPL11, OSBPL3, OSBPL8, OSGEP, OXSR1, P4HA2, PABPC1, PABPC4, PACSIN2, PARP1, PCBP2, PCCA, PCCB, PCMT1, PCNA, PCTP, PCYOX1, PDCD4, PDS5A, PDS5B, PDZD8,
PELO, PGAM5, PGRMC1, PGRMC2, PHB1, PHB2, PHGDH, PHLDA2, PHLDA3, PI4KA, PICK1, PIK3R1, PIK3R4, PIKFYVE, PITPNA, PITPNM1, PKD2, PLA2G4A, PLEK2, PLEKHA1, PLEKHF2, PLIN3, PMF1, POLDIP2, POLR1D,
POLR1H, POLR2A, POLR2B, POLR2H, PPM1B, PPP1CA, PPP2CA, PPP2R1B, PPP2R2A, PPP2R5C, PPP2R5E, PPP3CC, PPP6C, PPP6R3, PPT1, PRDX1, PRDX2, PRDX4, PRKAA1, PRKAB1, PRKAG1, PRKAR2A, PRKDC, PRPF8, PSAP,
PSEN1, PSIP1, PSMB6, PSMC2, PSMC5, PSMC6, PSMD12, PSMD2, PSMD3, PSPC1, PTBP1, PTGES2, PTK2, PTK2B, PTOV1, PTP4A1, PTPN1, PTPN6, PTPN9, PURA, PURB, PYCR2, QARS, RAB11A, RAB13,
RAB14, RAB18, RAB1A, RAB1B, RAB20, RAB21, RAB25, RAB2A, RAB35, RAB3GAP2, RAB43, RAB4A, RAB5A, RAB5B, RAB5C, RAB6A, RAB7A, RAB8A, RAB9A, RABL2A, RAC1, RAD23B, RAD50, RAI14, RALA,
RALB, RANBP1, RANGAP1, RAP1A, RAP1GDS1, RAP2B, RARS1, RB1, RBBP7, RBX1, RCN1, RCN2, RDH11, RDH13, RDX, RELA, REPS1, RFC3, RGS1, RHBDD2, RHEB, RHOA, RHOF, RHOG, RHOT1,
RHOT2, RIC8A, RIN1, RINT1, RMND1, ROCK1, ROCK2, RPA1, RPL10, RPL12, RPL13, RPL14, RPL17, RPL18, RPL21, RPL22, RPL23, RPL24, RPL29, RPL3, RPL31, RPL5, RPL6, RPL7, RPL7A,
RPL8, RPLP0, RPLP1, RPN1, RPN2, RPS13, RPS16, RPS17, RPS18, RPS2, RPS23, RPS27, RPS3A, RPS6, RPS6KA1, RPS6KA3, RPS6KA4, RPS6KA5, RPS7, RPS8, RPS9, RPSA, RRAS, RRAS2, RSL1D1,
RSU1, RTN4, RUFY1, RUVBL1, RUVBL2, RYK, S100A11, SACM1L, SARNP, SCAMP1, SCAMP2, SCAMP3, SCAMP4, SCARB2, SCCPDH, SCFD1, SCFD2, SCO2, SCYL1, SDF2L1, SDF4, SDHA, SEC13, SEC16A, SEC22B,
SEC24C, SEC31A, SEC61A1, SEC61B, SEC61G, SEL1L, SELENBP1, SEPTIN10, SEPTIN11, SEPTIN2, SEPTIN7, SEPTIN8, SEPTIN9, SERBP1, SERPINA12, SET, SF3B1, SF3B2, SF3B3, SFPQ, SFT2D2, SGK3, SH2D3A, SH3BP1, SH3GL2,
SH3GLB1, SH3GLB2, SHC1, SHD, SIGMAR1, SKP1, SLC16A1, SLC1A5, SLC25A1, SLC25A10, SLC25A11, SLC25A12, SLC25A13, SLC25A19, SLC25A21, SLC25A22, SLC25A3, SLC25A33, SLC25A4, SLC25A5, SLC25A6, SLC2A1, SLC30A9, SLC39A7, SLC3A2,
SLC7A5, SMAD2, SMAD4, SMC1A, SMC3, SMC4, SNAP23, SNAP29, SNAPIN, SNF8, SNHG32, SNRNP200, SNRPA, SNRPB2, SNRPD2, SNRPF, SNTB2, SNX1, SNX12, SNX13, SNX14, SNX15, SNX17, SNX2, SNX27,
SNX3, SNX4, SNX5, SNX6, SNX7, SNX8, SNX9, SPAG17, SPAG5, SPATA7, SPC25, SPTLC1, SPTLC2, SQOR, SRP68, SRP72, SRPRB, SRSF1, SSBP1, SSR1, SSR3, SSR4, STAM, STARD7, STAT1,
STAT2, STAT3, STAT5A, STAT5B, STAT6, STEAP3, STIP1, STK38, STK39, STOML2, STT3A, STT3B, STUB1, STX12, STX17, STX18, STX3, STX4, STX5, STX7, STXBP2, STXBP3, SUCLA2, SVIL, SYK,
SYNCRIP, SYNJ2BP, TAF1, TAGLN2, TAOK1, TAOK3, TAP1, TAP2, TARS2, TBC1D1, TBC1D10B, TBC1D15, TBC1D17, TBC1D4, TBC1D9B, TBCD, TCP1, TECR, TELO2, TFG, TFRC, TGFBRAP1, THOC2, TIAM1, TIMM13,
TIMM23, TIMM50, TIMMDC1, TJP1, TJP2, TJP3, TLN1, TM9SF1, TM9SF4, TMED1, TMED10, TMED9, TMEM161A, TMEM33, TMOD3, TMPO, TMX1, TNFAIP8, TNFRSF1A, TNFRSF1B, TNK1, TNPO1, TOMM22, TOMM40, TOMM70,
TOP1, TOR1AIP1, TP53, TPCN1, TPCN2, TPM3, TRAFD1, TRAP1, TRAPPC3, TRAPPC4, TRAPPC5, TRIM28, TRIP13, TSC1, TSC22D1, TSG101, TSLIG3B, TTC19, TTI1, TUBA1A, TUBA1B, TUBA1C, TUBB, TUBB2A, TUBB2B,
TUBB3, TUBB4A, TUBB4B, TUBB6, TUBGCP2, TUBGCP3, TUFM, TXLNA, UBC, UBE2S, UBE3C, UBR5, UNC45A, UNC93B1, URGCP, USE1, USO1, USP7, USP9X, VAC14, VAMP3, VAPA, VAPB, VASP, VAT1,
VCP, VDAC1, VIM, VPS11, VPS16, VPS18, VPS25, VPS26A, VPS28, VPS29, VPS33A, VPS33B, VPS35, VPS36, VPS37B, VPS39, VPS45, VPS51, VPS52, VPS54, VRK1, VTA1, WASH2P, WASHC4, WASHC5,
WDFY1, WDFY3, WDR6, WDR62, WDR77, WFS1, WLS, WRNIP1, WSB1, XIAP, XPNPEP3, XPO1, XPO4, XPO5, XPO7, XPOT, XRCC5, XRCC6, YIF1A, YKT6, YME1L1, YWHAB, YWHAE, YWHAG, YWHAQ,
YWHAZ, ZCCHC3, ZFPL1, ZNF420, ZW10, ZWILCH
